# Broad uvula

Organism: Homo sapiens
Source: Human Phenotype Ontology gene annotations

Increased width of the uvula (subjective finding).

Genes with this phenotype in their diseases (4):
- IPO8 (importin 8): VISS syndrome (OMIM:619472, 1/7)
- PSMD12 (proteasome 26S subunit, non-ATPase 12): Stankiewicz-Isidor syndrome (OMIM:617516, 1/6)
- SMAD2 (SMAD family member 2): Loeys-Dietz syndrome 6 (OMIM:619656, 1/10)
- TGFB2 (transforming growth factor beta 2): Loeys-Dietz syndrome 4 (OMIM:614816, 2/15)

Identifier: HP:0010809
Synonyms: Wide uvula
Parent terms: is a Abnormal uvula morphology
